Organism: Drosophila melanogaster
Source: TFLink, small-scale evidence

Targets (2):
- Prm (Paramyosin): electrophoretic mobility shift assay [REDfly]; PMID 20965965, 15817225
- Tm1 (Tropomyosin 1): experimental interaction detection [REDfly]; PMID 20965965, 9409684

Transcription factor: Pdp1 (PAR-domain protein 1)
